Transcription factor: KLF7 (KLF transcription factor 7)
Species: Homo sapiens
Database: ChEA3 tissue library, colon
Content: genes co-expressed with the factor in samples of this tissue

Co-expressed genes (300):
NR3C1 QKI RBMS1 SPART AKT3 DLC1 LAMC1 NHSL2 CDK14 ARID5B PALM2AKAP2 ATP10D ZNF532 ASAP1 SLIT2 GNB4 DNAAF9 CACNA2D1 BCAT1 ARHGAP31 SASH1 PRDM2 LRRC8C MDFIC PTPRM
FHIP2A SLFN5 HEG1 ATP8B2 MEF2A SULF1 WNK1 THBS2 FBN1 ZEB1 SLFN12 TMOD2 SESTD1 HLX MPDZ DENND5A NAV1 ZFP28 GIT2 ITPR1 EHD3 RIPOR1 LIX1L TCF4 POPDC1
CALHM5 MYO5A NRP1 ARSB AAK1 FRY CD93 CLIC4 FBLN5 CLIP3 TLE4 SAMD4A WWC3 CSGALNACT2 VGLL3 KATNAL1 TSPYL5 LAMA4 PRKD1 ATP2B4 MSN LTBP2 FMNL3 FAT4 KLHL5
PCDHGA12 RIMKLB ZNF134 PALMD FILIP1L PHF21A CLMP FGF2 DDR2 CCDC88A TSHZ3 FRMD6 ZNF354C SH2B3 MTCL2 JAZF1 GUCY1B1 LAYN DCHS1 ARHGEF6 RAB31 CELF2 NID2 CCBE1 DSE
CDC42EP3 DOCK4 MAP1B CEP170 CCDC80 DZIP1 ZBTB4 MYADM ALDH1L2 ITPKB TIMP2 ITPRIP LIFR INKA2 INSYN2B CYRIA NAP1L5 ZNF25 RUNX1 DAB2 IGF1R FAP HIVEP2 PCDHGB5 IRAK3
MN1 KIRREL1 FCHSD2 ELL2 BMPR2 PEA15 PTGIS WWTR1 FBXL7 DPYD FN1 HMCN1 RBMS2 ZEB2 NOTCH4 PKD2 NFATC1 VEGFC LTBP1 TBC1D5 VCAN MCTP1 RUNX1T1 RAB8B SH3PXD2B
MAP1A EVC MEOX2 CLIP4 CDK17 DENND3 FLT1 STX2 SRGAP2C PDE1C GLIPR1 PAPPA RUSC2 ADGRL2 ELK3 LRCH2 PRRX1 COL8A1 GAS7 DOCK11 RBPJ GREM1 PHACTR2 MRC1 ARMCX2
ALPK2 SGCE IFI16 FOXJ2 LHFPL6 SYNC CCSER2 CCN2 RASSF8 SNAI2 THBD RNF38 NUAK1 RP11-382A20.3 PXDN PARVA HACD4 FNBP1 PNRC1 DSEL BACE1 MID2 CARD6 RORA FLI1
FZD4 PREX2 EOGT ITGA5 RAI14 AFF3 INHBA HIF1A MRAS PCDHGC5 STARD13 F2R SGIP1 TWIST2 CRTC3 FERMT2 AHR AR PPM1F IQSEC1 LRRC32 TLN1 PLS3 SSH2 PLEKHO1
TTC28 MICU3 IL6ST JCAD PCDHGA7 TLR4 DUSP10 PBX3 RP11-686D22.3 ADAMTS2 CLEC2B SLFN11 COPZ2 NEXN ANGPTL2 ZDHHC17 ZDBF2 DGKI ADAM12 EID1 SH3TC1 ELMO1 PLEKHG2 AC006116.27 TGFBR2
UVRAG PRKCH SYNE3 STOM RBPMS ARHGEF17 SLC8A1 PARVB SEC14L1 HOOK3 CSGALNACT1 JAM3 RECK SPOCK1 DAPK1 NCOA3 TACC1 CFL2 PIK3CA CDH11 SLIT3 ITGA4 MSRB3 EMILIN2 ITGB1P1
MAP3K3 RP11-272L13.4 S1PR1 PCDHGA2 ULK2 FSTL1 SLC12A6 RNF217 EPG5 ZC3H7A SYNJ1 ATP10A PACS1 EHD2 ARMCX1 SWAP70 IRAG1 PTPN14 BNC1 FRMD4A OGFRL1 MEF2C BASP1 AK5 DYSF
